Organism: Homo sapiens
Source: miEAA, miRTarBase mature

microRNAs (1):
hsa-miR-25-3p

microRNA set: EME2
